# CD86 biosynthetic process (GO:0035781)

Organism: Mus musculus
Source: miEAA, GO Annotations indirect mature

microRNAs (1):
mmu-miR-542-3p
